microRNA set: KLHL32
Species: Homo sapiens
Database: miEAA, NPInter mature

microRNAs (11):
hsa-miR-1266-5p, hsa-miR-1321, hsa-miR-135a-3p, hsa-miR-222-3p, hsa-miR-3065-3p, hsa-miR-4270, hsa-miR-510-5p, hsa-miR-619-3p, hsa-miR-637, hsa-miR-650, hsa-miR-770-5p
